GO term: angiotensin receptor binding
Species: Mus musculus
Database: Gene Ontology annotations
Description: Binding to an angiotensin receptor.
Identifier: GO:0031701
Parent terms: is a G protein-coupled receptor binding
Child terms with annotated genes: type 1 angiotensin receptor binding (7); type 2 angiotensin receptor binding (2)
Aspect: molecular function
Evidence codes: IBA biological aspect of ancestor; IEA electronic annotation; ISO sequence orthology

Genes annotated directly (3):
- Drd1 (dopamine receptor D1): enables, ISO
- Arrb1 (arrestin, beta 1): enables, IEA; ISO
- Arrb2 (arrestin, beta 2): enables, IBA; IEA; ISO

Further genes annotated to more specific terms (7):
Agt, Arap1, Bdkrb2, Ednrb, Jak2, Tyk2, Zbtb16
